Organism: Mus musculus
Source: miEAA, GO Annotations indirect mature

microRNAs (17):
- mmu-miR-1193-5p
- mmu-miR-132-3p
- mmu-miR-15a-5p
- mmu-miR-1839-5p
- mmu-miR-1967
- mmu-miR-212-3p
- mmu-miR-298-5p
- mmu-miR-329-3p
- mmu-miR-362-3p
- mmu-miR-379-5p
- mmu-miR-466f-3p
- mmu-miR-466i-3p
- mmu-miR-467f
- mmu-miR-582-5p
- mmu-miR-669f-3p
- mmu-miR-709
- mmu-miR-804

microRNA set: paraferritin complex (GO:0070826)
